Organism: Homo sapiens
Source: Enrichr library Rare Diseases GeneRIF Gene Lists
Set type: genes associated with a disease
Resource: https://www.ncbi.nlm.nih.gov/gene/about-generif

Genes (11):
ADNP, COL2A1, DCN, EFNB1, FKBP10, MARS2, NALCN, NF1, RIT1, VPS13B, VPS37A

Gene set: Pectus carinatum
